Organism: Canis lupus familiaris
Source: Gene Ontology annotations
Aspect: biological process
Evidence codes: IBA biological aspect of ancestor; IEA electronic annotation

Genes annotated directly (3):
- PPARA (peroxisome proliferator activated receptor alpha): involved in, IBA; IEA
- PPARD (peroxisome proliferator activated receptor delta): involved in, IEA; IBA
- PPARG (peroxisome proliferator activated receptor gamma): involved in, IBA; IEA

Further genes annotated to more specific terms (20):
ABCD1 ABCD2 APOA4 APOA5 APOC2 ELOVL5 GDF15 IL1B IRS1 IRS2 KLHL25 MID1IP1 MLXIPL MLYCD MTLN PLA2G3 PLAA PLIN5 SLC45A3 TWIST1

GO term: positive regulation of fatty acid metabolic process
Any process that activates or increases the frequency, rate or extent of the chemical reactions and pathways involving fatty acids.
Identifier: GO:0045923
Synonyms: positive regulation of fatty acid metabolism; up regulation of fatty acid metabolic process; up-regulation of fatty acid metabolic process; upregulation of fatty acid metabolic process
Parent terms: is a regulation of fatty acid metabolic process; is a positive regulation of lipid metabolic process; is a positive regulation of small molecule metabolic process
Regulates: positively regulates fatty acid metabolic process
Child terms with annotated genes: positive regulation of fatty acid biosynthetic process (12); positive regulation of fatty acid oxidation (10)
